# abnormal pancreatic acinar cell morphology

Organism: Mus musculus
Source: Mouse Genome Informatics, Mammalian Phenotype annotations of single-gene genotypes

any structural anomaly of the secretory cells of the exocrine pancreas that produce fluid containing digestive enzymes

Genes whose perturbation gives this phenotype (26):
- Atf4 (activating transcription factor 4): Atf4<tm1Tow>/Atf4<tm1Tow> PMID:17727724
- Bhlha15 (basic helix-loop-helix family, member a15): Bhlha15<tm1Skz>/Bhlha15<tm1Skz> PMID:11696558; Bhlha15<tm1Skz>/Bhlha15<tm1Skz> PMID:12829745; Bhlha15<tm3(cre/ERT2)Skz>/Bhlha15<tm3(cre/ERT2)Skz> PMID:22510200
- Braf (B-Raf proto-oncogene, serine/threonine kinase): Braf<tm1Bbd>/Braf<+> PMID:21383153
- Ccpg1 (cell cycle progression 1): Ccpg1<tm1a(EUCOMM)Hmgu>/Ccpg1<tm1a(EUCOMM)Hmgu> PMID:29290589
- Cpa1 (carboxypeptidase A1, pancreatic): Cpa1<tm1.1Satom>/Cpa1<tm1.1Satom> PMID:30045879
- Eif2ak3 (eukaryotic translation initiation factor 2 alpha kinase 3): Eif2ak3<tm1Drc>/Eif2ak3<tm1Drc> PMID:11997520
- Gcgr (glucagon receptor): Gcgr<tm1Jcp>/Gcgr<tm1Jcp> PMID:21853126
- Gnptab (N-acetylglucosamine-1-phosphate transferase, alpha and beta subunits): Gnptab<nym>/Gnptab<nym> PMID:25107912
- Ift88 (intraflagellar transport 88): Ift88<Tg737Rpw>/Ift88<Tg737Rpw> PMID:15226261
- Invs (inversin): Invs<inv>/Invs<inv> PMID:9771707
- Isl1 (ISL1 transcription factor, LIM/homeodomain): Isl1<tm1Tmj>/Isl1<tm1Tmj> PMID:9000074
- Lpo (lactoperoxidase): Lpo<em1Zlu>/Lpo<em1Zlu> PMID:34127712
- Man2b1 (mannosidase 2, alpha B1): Man2b1<tm1Psa>/Man2b1<tm1Psa> PMID:10400983
- Men1 (multiple endocrine neoplasia 1): Men1<tm1Ctre>/Men1<+> PMID:11158604
- Neurod1 (neurogenic differentiation 1): Neurod1<tm1Mjts>/Neurod1<tm1Mjts> PMID:9308961
- Neurog3 (neurogenin 3): Neurog3<tm1Fgu>/Neurog3<tm1Fgu> PMID:10677506
- Pdx1 (pancreatic and duodenal homeobox 1): Pdx1<tm1Cvw>/Pdx1<tm1Cvw> PMID:8631275; Pdx1<tm2Cvw>/Pdx1<tm2Cvw> PMID:8631275
- Pzp2 (PZP alpha-2-macroglobulin like 2): Pzp<tm1Vln>/Pzp<tm1Vln> PMID:10487856
- Sec23b (SEC23 homolog B, COPII coat complex component): Sec23b<Gt(AD0407)Wtsi>/Sec23b<Gt(AD0407)Wtsi> PMID:22745161
- Serpinf1 (serine (or cysteine) peptidase inhibitor, clade F, member 1): Serpinf1<tm1Craw>/Serpinf1<tm1Craw> PMID:12740569
- Serpini2 (serine (or cysteine) peptidase inhibitor, clade I, member 2): Serpini2<pq>/Serpini2<pq> PMID:16184191
- Slc40a1 (solute carrier family 40 (iron-regulated transporter), member 1): Slc40a1<tm1.1Mmfe>/Slc40a1<tm1.1Mmfe> PMID:25100063
- Spink1 (serine peptidase inhibitor, Kazal type 1): Spink1<tm1Kymm>/Spink1<tm1Kymm> PMID:16083722
- Vamp8 (vesicle-associated membrane protein 8): Vamp8<tm1Hong>/Vamp8<tm1Hong> PMID:15363411
- Yipf6 (Yip1 domain family, member 6): Yipf6<M1Btlr>/Y PMID:22802641; Yipf6<M1Btlr>/Yipf6<M1Btlr> PMID:22802641
- Zfp800 (zinc finger protein 800): Zfp800<em1Mgn>/Zfp800<em1Mgn> PMID:33653874

Further genes annotated to more specific terms (15):
- Prox1 (prospero homeobox 1)
- Hnf1b (HNF1 homeobox B)
- Rhbdf1 (rhomboid 5 homolog 1)
- Cys1 (cystin 1)
- Gdf11 (growth differentiation factor 11)
- Cftr (CF transmembrane conductance regulator)
- Agtr2 (angiotensin II receptor, type 2)
- Prss3b (serine protease 3B)
- Sytl1 (synaptotagmin-like 1)
- Aqp12 (aquaporin 12)
- Slc39a5 (solute carrier family 39 (metal ion transporter), member 5)
- Ppt2 (palmitoyl-protein thioesterase 2)
- Sc5d (sterol-C5-desaturase)
- Tk1 (thymidine kinase 1)
- Rph3al (rabphilin 3A-like (without C2 domains))

Identifier: MP:0009146
Parent terms: is a abnormal pancreatic acinus morphology
Child terms with annotated genes: decreased pancreatic acinar cell number (7); pancreatic acinar cell atrophy (4); ectopic pancreatic acinar cells (1); increased pancreatic acinar cell number (1); abnormal pancreatic acinar cell zymogen granule morphology (16)
